Transcription factor: ANKZF1 (ankyrin repeat and zinc finger peptidyl tRNA hydrolase 1)
Species: Homo sapiens
Database: ChEA3 tissue library, adipose
Content: genes co-expressed with the factor in samples of this tissue

Co-expressed genes (300):
FHIP1B, MAU2, RXRB, LY6G5B, ZBTB48, TTLL3, NLRP1, PHF8, CLASRP, CIRBP, POU6F1, NXF1, SEC31B, PRPF3, CLK2, CALCOCO1, FAM193B, AMT, PAN2, CDK5RAP3, RP11-231C14.4, ZNF251, CCNL2, PLCG1, ECHDC2,
BRD9, MKNK1, VIPR1, OSBPL7, KRI1, ADCY4, CHKB, RBM6, GABBR1, IKBKB, ALS2CL, EZH1, STX16, JMJD7-PLA2G4B, NEIL1, KAT2A, PTPN18, PARP6, GOLGA8A, NSUN5P1, LMBR1L, MLLT6, ROBO4, PHC1, RBM17,
IFT172, LAS1L, PILRB, ARHGAP25, PDE2A, AHSA2P, ACCS, MARF1, SUN1, GRIPAP1, FLT3LG, C6orf141, TTC31, DMAP1, EGFL8, RAPGEF3, PPP1R3E, LUC7L, FUS, MYO15B, RGL2, UBA7, RSAD1, BTNL9, RASGRP2,
NOVA2, SRSF5, APBB3, FAM229A, MCF2L, TRIB2, PCIF1, SLC44A2, SEPTIN1, SAXO4, RP11-793H13.10, CENATAC, DIP2A, KHDC4, TDRD10, STRADA, INO80E, RAPGEFL1, INTS3, BSDC1, WWP2, POGZ, GABRE, USHBP1, PON3,
CCDC159, LUC7L3, GSTM2, HNRNPDL, TNFRSF1B, NAIP, ZNF559, TCHP, ZNF76, NOTCH4, LENG8, SCN4A, ZNF862, LPCAT4, GOLGA8B, AMY2B, RP4-800G7.2, HID1, ADGRG1, TMEM74B, KDM2A, HOXB3, VAMP1, FNBP4, BCLAF3,
GDPD3, REM1, FAM156A, ZNF335, AQP7, IFT27, ARHGAP27, IL16, PGS1, LCAT, CREBZF, TRPV3, ZNF700, TPD52, TMEM198B, RABL2A, MTMR9LP, MBD6, RBM5, RIPK3, RSRC2, ZNF182, CSAD, ANKRD29, ZNF266,
CAPN11, TUT1, CPSF7, ZNF875, PNN, MXD3, CRTC2, ZNF276, NEK3, LGI4, DCST2, GIGYF1, SAFB, ATG16L2, NPIPB3, COG1, CBX7, ABTB1, OVGP1, ARHGEF15, NOSTRIN, ZNF101, SFSWAP, RP13-104F24.1, CASC3,
ARGLU1, AIF1L, ARRDC2, HECTD3, SOX13, RSRP1, NPIPB5, TAF1C, ARIH2, SNRNP70, CASP10, CENPT, MAN2A2, ARHGAP33, SH2B1, SUGP2, SEPTIN4, SRSF11, IRF3, HDAC6, SETD4, ZNF580, PRKD2, CD34, GTF2IP20,
EWSR1, PBX2, TSPYL2, ARHGEF1, HSPA12B, ZNF83, NRBP2, PKN3, INPP5D, MAP4K2, SLC6A16, TIE1, AP1G2, SLC9A8, POLM, GATAD1, GOLGA6L4, BTN3A1, TENT4A, DDX11, PABIR2, AKAP8, DPH7, TRAF1, PNISR,
DDX23, ARAP3, TRIP10, ZNF692, ZFP62, CDK11A, KLF8, KCNMB3, GPRASP1, OSGEP, N4BP2L1, DMTF1, FYRD1, CCDC191, NBPF11, COLQ, AKAP8L, KHNYN, TMEM255B, ZNF789, ESAM, YJEFN3, ABLIM3, IFFO1, AOC4P,
DDX17, CCDC88C, DENND4B, SPTBN4, WSB1, TSSK3, WASH2P, RFFL, CCL14, PDCL3P4, USP4, KLHL3, HPS4, PDE9A, PNPLA7, STAT6, CD300LG, A2M, GDI1, NPIPB11, WASH6P, HLA-E, MBD1, AHSP, UBAP1L,
GAB3, EVL, TAL1, NARF, MTUS1, BAZ2A, TEKT3, MAN2C1, AC255361.1, HIP1R, DAAM2, RP5-966M1.6, ARHGEF7, MED12, ILF3, ENGASE, GIMAP6, LIMS2, ZNF662, MAP3K12, MSS51, LILRA5, ZNF224, ACIN1, MYO5C
